Disease: systemic primary carnitine deficiency disease
Species: Homo sapiens
Database: Rat Genome Database disease ontology annotations
Description: An amino acid metabolic disorder that involves defective proteins called carnitine transporters, which bring carnitine into cells and prevent its escape from the body preventing the body cannot utilize fats for energy.
Identifier: DOID:14365
Synonyms: carnitine transporter deficiency; carnitine transporter, plasma-membrane, deficiency of; Carnitine uptake defect; Carnitine Uptake Deficiency; CDSP; CUD
Parent terms: is a cardiomyopathy; is a muscular disease; is a Hyperammonemia; is a amino acid metabolic disorder
Evidence codes: EXP inferred from experiment; IAGP association of genotype and phenotype; ISS sequence or structural similarity

Genes annotated directly (3):
- RNF167 (ring finger protein 167): IAGP from ClinVar
- SLC22A5 (solute carrier family 22 member 5): EXP from CTD PMID:17703373; IAGP from ClinVar; IAGP from OMIM; 51 more
- ZBTB18 (zinc finger and BTB domain containing 18): IAGP from ClinVar PMID:25741868
